# protein targeting to lysosome involved in chaperone-mediated autophagy

Organism: Bos taurus
Source: Gene Ontology annotations
Aspect: biological process
Evidence codes: IEA electronic annotation; ISS sequence or structural similarity

The targeting of a protein to the lysosome process in which an input protein binds to a chaperone and subsequently to a lysosomal receptor.

Genes annotated directly (2):
- HSPA8 (heat shock protein family A (Hsp70) member 8): involved in, ISS
- LAMP2 (lysosomal associated membrane protein 2): involved in, IEA

Identifier: GO:0061740
Parent terms: is a protein targeting to lysosome; is a protein targeting to vacuole involved in autophagy; part of chaperone-mediated autophagy
